# Solute carrier family 4 (SLC4)

Organism: Homo sapiens
Source: HGNC gene groups

References: PMID:23506864.

Members (10):
SLC4A1, SLC4A10, SLC4A11, SLC4A2, SLC4A3, SLC4A4, SLC4A5, SLC4A7, SLC4A8, SLC4A9

Identifier: HGNC group 2157
Parent terms: subgroup of Solute carrier families (SLC)
